# ovarian dysgenesis 3

Organism: Rattus norvegicus
Source: Alliance of Genome Resources disease annotations
Evidence codes: IEA electronic annotation

A 46 XX gonadal dysgenesis that has material basis in homozygous mutation in the PSMC3IP gene on chromosome 17q12-q21.

Associated genes (1):
- Psmc3ip (PSMC3 interacting protein): implicated via orthology, IEA based on PSMC3IP (Hsa)

Identifier: DOID:0080495
Synonyms: ODG3
Parent terms: is a autosomal recessive disease; is a 46 XX gonadal dysgenesis
